Organism: Homo sapiens
Source: ChEA3 tissue library, endocrine glands
Content: genes co-expressed with the factor in samples of this tissue

Co-expressed genes (300):
ACTL6B, ATP1A3, AKAIN1, SCRT2, EIF4E1B, SLC6A17, CACNG7, SNAP25, TRIM43CP, UNC13A, CDSN, CDK5R2, CEMIP, TMTC1, SCG3, PRB4, PTPRN, RP11-314N2.2, LHFPL4, FABP5, NMNAT2, HAPLN2, CA10, CYP1A1, CCDC92B,
IGLON5, CTD-2105E13.6, HMGCLL1, PTPRT, ENC1, CXCL12, BMP5, GUCY1B2, DHRS2, CPLX2, AP3B2, LRFN2, ST8SIA5, ATP2B2, SYT4, INA, GDAP1L1, OLFM1, AC026369.1, MMP9, RP11-752G15.4, EFEMP1, HTR1F, SHISAL1, CCK,
PCDHGB4, RNF213, PLA2G3, CYP26B1, AC010731.4, SAMD14, ZNF503, NR2F2, TSHB, THSD7A, IGLV11-55, XKR7, KCNA3, EMILIN2, CFB, PAX9, TPSD1, NPPB, POPDC2, SIGLEC5, GPR42, TRPV6, GRP, LGI2, PCDHA13,
GRIN1, PTHLH, ETS2, CHGA, DIRAS1, KREMEN2, RAB6D, RIIAD1, MAPT, NPHS1, TMEM273, PABPC1L2B, ATP10D, APLP1, SYP, MARCHF4, SYN1, KIF26B, PCDHA11, IGKV2OR2-10, FMN2, GPR158, SPTBN4, RALB, CHRNB2,
KCNH2, PDE11A, GADD45A, PHF21B, TMEM151B, CPLX1, SPSB1, VASH2, AC018892.9, GBP3, KIF5A, NCAM2, TRIM8, SCAMP5, MAPK8IP2, EDN2, GDF3, AQP3, MCC, PARP1, CDH23, CADM4, NEFH, FLRT3, CKMT1A,
GABRA5, CYCSP6, PARD3B, SCMH1, AC079395.1, CHRNA4, PAQR4, KCNS2, CRIM1, LRRC4B, FBXO2, MYRIP, MAFB, CH17-140K24.5, RELL2, DCLK3, ZNF862, PCDHGB2, FIMP1, OXTR, DLGAP3, PRKCG, C11orf91, PDLIM1, ALOX12B,
AC008268.2, RP11-476I15.6, HCN2, EFNB1, KANSL1L, EFNB3, FAIM2, NUAK1, FBXL16, STARD4, FABP5P7, MGAT5, UNC79, RP11-94D20.1, CKMT1B, AC138969.4, SLC37A3, CAPN2, SYT5, CCDC74B, RAB19, CPNE9, SRRM3, RP11-481A20.10, PCDHGA11,
FOXL2, CCDC89, PAX1, CACNA1B, CISD1, IGLVI-56, DSG2, PTGS1, PTGES3P1, SLC35G1, PTMS, RAB39A, PRB2, KCND3, HSPB8, RAP1GAP2, IL4R, SYK, TRPC7, RAB17, LYPD6B, RP11-554D14.2, DAXX, NCKIPSD, NAPB,
RGS4, RP11-736N17.9, CLIP3, TSPAN2, ACE, DNMBP, SLC4A3, MEGF8, SOCS2, SYNPO, SLC35F6, MAGEE1, CBX6, BCAR1, GABRB3, RAB6C, CRIPTOP7, IPMK, SEPTIN9, PEX5L, XXBAC-BPG116M5.17, ADGRG6, ASPHD1, FILIP1L, SLC25A36P1,
SV2A, NCF2, PRKAA2, ROR1, HOXB2, RASAL1, KCNIP3, FAM171A1, RP11-63E5.1, GFRA1, PVALB, BRSK1, AC079325.6, MAPRE3, RAB11FIP5, RP11-298A10.1, TCN1, NAP1L2, PTGES, RP11-728K20.1, LRTM2, ARID3C, WDR35, YPEL2, EPGN,
VMO1, ZNF664, GNAO1, YAP1P1, SAMD10, SEMA7A, SYNGR3, ANGPT2, HTR7, TEAD2, APBA1, CYFIP2, NTN4, RP11-1223D19.5, CLEC18C, MBOAT7, GPR162, SLC7A8, ITGB6, RP11-374M1.10, GATA3, NLGN4X, KIF13B, SLC39A6, PPP1R3B,
TMEM121B, FBXO41, NXPE2, SLC4A2, CTC-432M15.3, TDG, KCNH4, SERPINB11, PRRC2B, MADD, SREBF2, CLTB, CYB5A, YPEL5, ADGRB1, EEF1A2, COL5A3, LRRC4, KCNJ16, RP11-548K12.6, FFAR3, CTD-2135J3.4, TMEM74B, LRRC3C, AGL

Transcription factor: SCRT1 (scratch family transcriptional repressor 1)
